Organism: Homo sapiens
Source: Harmonizome dataset DisGeNET Gene-Disease Associations
Set type: disease
Association: gene-disease associations curated from genetic association studies
Measurement: genetic association by data aggregation from genome-wide association and other genetic association studies

Genes (228):
A2M ABL1 ABO ACACA ADIPOQ ADSL AGT AGTR1 AGTR2 ANK3 ANPEP AP5M1 APOA4 ARHGAP45 ARHGEF2 ARMH1 ARR3 ATG10 ATN1 B3GAT1 BCL2A1 BCL6 BCR BECN1 BMS1
BRCA2 BTG3 BTK C5 C5AR1 CASR CAV1 CCL15 CCL22 CCL5 CCR1 CCR5 CCR6 CCR7 CD163 CD19 CD1A CD1D CD22 CD27 CD274 CD28 CD34 CD38 CD86
CEP43 CLU CR2 CRKL CSF1 CSF2 CSF3 CSF3R CTLA4 CXADR CXCL10 CXCL9 DLAT DPP4 EBNA1BP2 ERN1 F2R FCRL3 FCRL4 FLT3 FOSL2 FOXP3 GEM GLI1 GLI2
HAVCR2 HGF HLA-A HLA-B HLA-C HLA-DPB1 HLA-DQB1 HLA-E HP HPSE HSPA1A HSPA1B HSPA1L ICAM1 ICOS IFI44 IFIT1 IFIT3 IFNA1 IFNA13 IFNG IL10 IL17A IL17F IL1A
IL1B IL1R1 IL1RN IL2 IL21 IL22 IL23R IL26 IL2RA IL32 IL4 IL5 IL6 IL7 IL7R IL9 IMPDH1 ISG20 ITGAE ITGAM ITGAX JAK1 KDM6A KIR2DS3 KIR3DL1
KLRC1 KLRC2 KLRC4-KLRK1 KLRD1 KLRK1 KRT20 LANCL1 LCN2 LGALS3 LGALS3BP LILRB1 LPO LTA LTB LTB4R LTBR LY9 MADCAM1 MAPK1 MAPK14 MAPK9 MCAM MCL1 MICA MMP3
MS4A1 MSR1 NCAM1 NDUFS7 NLN NOD2 NOTCH2 NPM1 NPR2 NR1I3 NRM OPN4 OPRM1 OR10A4 PADI4 PARP1 PDE4A PDGFRA PECAM1 PI3 PIK3CA PIK3CB PIK3CD PIK3CG PPBP
PPP1R2C PRKAR1A PROC PRRX1 PSMD7 PTX3 RABEPK RBP4 REG3A RIGI ROCK2 RPSA S100A8 SCT SELE SELL SERPINA1 SERPINH1 SHBG SIRT1 SLC2A3 SLC2A4 SMO SPG7 SPN
SPP1 STAT3 SYK TBCE TET2 TF TFF3 TGFB1 TGFBR1 THBD TLR2 TLR7 TLR9 TNF TNFRSF8 TNFSF10 TNFSF13B TP53 TP63 TRIM13 TRIM21 TSSK1B TXN TYMP VAMP8
VCAN VEGFA XBP1

Set: Chronic Graft-Versus-Host Disease
Link: https://www.disgenet.org/browser/0/1/0/C0867389
